PMC8109836-ppat.1009567.s011.xlsx-deseq2 CTRL Anti UP-GeneName
Homo sapiens, Enrichr library Rummagene signatures

Study: PMC8109836
Set type: gene sets mined from supplementary tables of open-access papers
Resource: https://rummagene.com/

Labelled up (619):
ABCE1, ABI2, ABITRAM, ACO1, ACP4, ACVR2A, ADAM21, ADAMTS1, ADAMTSL4, ADCY5, ADCY7, AIFM3, AKAP9, AKIRIN2, AKR7A2, AKR7A3, AKR7L, ALDOB, ALKAL2, ALOX12, ALX4, AMPD3, ANGPTL8, ANKH, ANKRD13C,
AP1AR, AP4S1, APPL2, ARC, ARID4A, ARL10, ARL6IP6, ARMH2, ASPNAT, ATG14, AVIL, B3GNT9, BAZ2A, BBC3, BCL2L11, BCOR, BID, BLTP3A, BMP8A, BMP8B, BORA, BRAT1, BRD2, BTBD9, CA14,
CABLES2, CACNA2D2, CALML4, CAMK2B, CAMK4, CAPN7, CASP8, CBX4, CC2D1B, CCDC125, CCDC17, CCDC181, CCNI, CCT8, CD151, CD160, CD247, CDAN1, CDC37L1, CDC42SE2, CDH17, CDKN2A, CDKN2B, CDKN3, CEBPZOS,
CEP295, CEP57, CEP68, CERS5, CFAP119, CGGBP1, CHD2, CHMP1B, CHMP3, CHRDL2, CIROP, CKB, CLCF1, CLDN18, CLN5, CLOCK, CNTN2, CNTRL, COA5, COCH, COL17A1, COLGALT2, COMMD5, COPG2, COX20,
CPM, CRACR2B, CRBN, CREB3, CREBZF, CRHR2, CRLF3, CRNKL1, CTHRC1, CTSH, CTSZ, CTU2, CUL7, CYC1, DARS2, DDX5, DENND11, DHODH, DIPK1A, DIPK1B, DMTF1, DNAJA4, DNAJC19, DNHD1, DNM1L,
DUSP28, DYNLT4, DYRK1A, EGLN1, EIF4A2, EIF4A3, ELK3, EME2, ENO4, EPB41L4A, ERO1B, ERP29, ERP44, ESRP2, EVA1B, FAAP100, FABP3, FADS1, FAM107A, FAM120B, FAM13A, FAM161B, FAM184B, FBXL14, FBXL2,
FBXO10, FBXO11, FBXO25, FBXO33, FCSK, FEZ2, FGF22, FHL2, FKBP3, FKBP9, FMNL2, FNDC8, FRMD4A, FRMD5, FSCN2, FSIP2, FTCD, FXR1, FXR2, FZD2, GADD45A, GALM, GALNT11, GCFC2, GCHFR,
GCSAM, GDF11, GEMIN7, GGCX, GLRA1, GLS, GLT8D1, GLUL, GLYR1, GNAT2, GNB4, GNG3, GPBAR1, GPLD1, GPM6B, GREB1L, GRIN3A, GSDME, GSN, GTF3C3, GTPBP2, GUF1, GYS1, GZF1, HACD4,
HACL2, HCFC1R1, HCFC2, HEXIM2, HIGD1B, HMGCR, HNRNPH1, HNRNPH3, HOMER3, HOXA2, HSF1, HSF2, HSPA1B, HSPA1L, HSPA2, HSPA4L, HYLS1, IAH1, ICA1, IDNK, IER2, IER5L, IFFO2, IFT122, IGDCC3,
IGSF6, IL16, IL7, IMMT, ING1, INTS10, INTS8, INVS, IRF3, IRF5, IRF7, IRX5, ITIH2, ITSN1, JAM2, JAZF1, JSRP1, JUNB, KAT5, KATNAL2, KCNAB1, KCNIP2, KCNK7, KCNQ1, KCNS1,
KDM1B, KDM5B, KIAA1614, KLHL21, KLHL8, KMT2E, LAGE3, LAT2, LDHAL6A, LDHAL6B, LDHD, LDLRAD4, LEAP2, LETM2, LGR5, LILRA1, LILRA2, LILRA3, LILRA4, LILRA6, LILRB1, LILRB2, LILRB5, LONP1, LPL,
LRFN4, LRIG1, LRRC41, LRRC7, LRRN4, LYPLA2, MACROD1, MAFF, MAGI3, MAP3K13, MAPT, MARCHF1, MARCHF3, MASP2, MCC, MCRIP2, MCTP1, MED17, MED30, MEIOC, METTL21A, METTL23, MFN1, MFSD11, MGRN1,
MIER1, MILR1, MISFA, MKNK2, MLANA, MLH3, MMS19, MPHOSPH8, MPIG6B, MPND, MROH1, MRPL39, MRPS14, MSH6, MTO1, MUC3A, MUC3B, MXI1, MYH7B, MYLK3, MYRF, NAALAD2, NAXE, NCBP2, NCBP2L,
NCOA4, NCOR1, NDRG4, NDUFAF3, NDUFB2, NEK4, NEK6, NEK8, NFAT5, NFE2L2, NFE2L3, NFYB, NIF3L1, NIM1K, NIT2, NME6, NNAT, NOCT, NRDC, NRG4, NSD3, NTN1, NUDT15, NUDT16L1, NUMA1,
NUTM2A, NUTM2B, NUTM2D, NUTM2E, NUTM2F, NUTM2G, NXF1, OARD1, P2RX2, PALS1, PAPSS2, PARD6G, PAX6, PBLD, PBRM1, PC, PCBD1, PCDH12, PCYOX1, PDCD2, PDE12, PDE6C, PDE8B, PDSS1, PDZD2,
PDZK1, PDZK1P1, PEX5L, PEX6, PFDN6, PFKFB3, PFKP, PHYKPL, PI15, PIAS3, PKD1L3, PLCE1, PLEKHG1, PLPP5, PLPPR3, PLXNC1, PMM2, PNPLA2, PNRC2, PODXL, POLR2A, POLR3F, POMT1, PPOX, PPP1R15A,
PPP1R17, PPP1R35, PPP1R3B, PPP2R2D, PPP2R3A, PPP3R1, PPWD1, PROCA1, PRPH2, PRR3, PSCA, PSMD6, PSTK, PTPN14, PVRIG, PXK, PYCARD, RAB23, RAB24, RAB26, RAD52, RAD9B, RAPH1, RASD1, RASGEF1A,
RBFOX3, RBM15B, RBM4, RBM4B, RBPMS, RDH13, RELT, REV1, REXO5, RFC4, RFTN2, RGMA, RGS20, RHOBTB1, RHOBTB2, RIBC1, RILPL1, RMDN1, RNF103-CHMP3, RNF141, RNF151, RNF213, RNF24, RNFT1, ROMO1,
RPP38, RPS6KL1, RS1, RUFY1, RUMY1, RUMY2, RUMY3, RUMY4, RUNDC3B, RXRB, SAFB2, SCAF4, SCAND1, SCRG1, SEC22C, SENP8, SERPINA10, SERPINB1, SERPINB9, SERPINF1, SERTAD1, SGSM3, SH3BP5, SH3D19, SHANK2,
SHISA9, SIGLEC15, SIK2, SIN3A, SIRT5, SLC11A1, SLC16A1, SLC18A2, SLC1A2, SLC23A1, SLC25A15, SLC25A29, SLC25A32, SLC25A45, SLC26A3, SLC31A2, SLC35A1, SLC36A2, SLC44A3, SLC47A1, SLC47A2, SLFNL1, SMARCC2, SMU1, SNRPD3,
SON, SOX15, SPAG1, SPATA1, SPDYE4, SPG11, SPON1, SPRTN, SPSB2, SRPRA, SRSF10, SRSF12, SRSF9, ST3GAL2, ST3GAL6, ST6GALNAC2, STBD1, STK25, STX1A, SULF2, SUPT7L, SURF1, SURF2, SUV39H2, SWT1,
SYNE4, SYT11, SYT2, TADA2B, TAPBPL, TASOR, TCF7, TCF7L1, TERT, THUMPD3, TINF2, TIPE2, TLCD1, TMCO6, TMED6, TMEM120B, TMEM163, TMOD4, TNNC2, TOR3A, TP53TG5, TRAF3IP2, TRAF4, TRIM13, TRIM14,
TRIM17, TRIM23, TRMT10B, TRMT2A, TRNAU1AP, TSC22D2, TSSK3, TSSK4, TTC19, TTC23L, TTC24, TTC39A, TUBB2A, TXLNG, TYMP, UBE2A, UBE2N, UBE2NL, UGP2, UQCRQ, USH2A, USP35, USP8, UTP20, VEGFA,
VGLL4, VIL1, VLDLR, VMAC, VPS13B, VPS33B, VPS51, WDR19, WDR74, WNT16, WRAP73, XPA, XPO5, XYLT2, YARS2, YDJC, YY1, ZBTB37, ZBTB48, ZBTB5, ZCCHC14, ZCCHC3, ZDHHC17, ZFHX2, ZFP36L1,
ZKSCAN3, ZKSCAN4, ZNF174, ZNF24, ZNF335, ZNF483, ZNF486, ZNF506, ZNF582, ZNF679, ZNF7, ZNF722, ZNF735, ZNF750, ZNF821, ZNF878, ZNHIT2, ZRANB1, ZSCAN29
